Organism: Homo sapiens
Source: Harmonizome dataset GlyGen Glycosylated Proteins
Set type: glycan
Association: protein-ligand (chemical) associations curated from protein association studies
Measurement: association by literature curation

Genes (10):
- ACE2 (angiotensin converting enzyme 2)
- FN1 (fibronectin 1)
- IGHA2 (immunoglobulin heavy constant alpha 2 (A2m marker))
- IGHG1 (immunoglobulin heavy constant gamma 1 (G1m marker))
- IGHG2 (immunoglobulin heavy constant gamma 2 (G2m marker))
- IGHG3 (immunoglobulin heavy constant gamma 3 (G3m marker))
- IGHG4 (immunoglobulin heavy constant gamma 4 (G4m marker))
- IGHM (immunoglobulin heavy constant mu)
- PRNP (prion protein (Kanno blood group))
- SERPINA6 (serpin family A member 6)

Gene set: G59937CP
Link: https://glygen.org/glycan/G59937CP
